Organism: Homo sapiens
Source: SMPDB, Enrichment Map gene sets

Genes (10):
- ABCB1 (ATP binding cassette subfamily B member 1)
- ABCC1 (ATP binding cassette subfamily C member 1 (ABCC1 blood group))
- ABCC10 (ATP binding cassette subfamily C member 10)
- ABCC2 (ATP binding cassette subfamily C member 2)
- ABCC3 (ATP binding cassette subfamily C member 3)
- CDKN1A (cyclin dependent kinase inhibitor 1A)
- RALBP1 (ralA binding protein 1)
- TP53 (tumor protein p53)
- TUBA1B (tubulin alpha 1b)
- TUBB1 (tubulin beta 1 class VI)

Pathway: Vindesine Action Pathway
Identifier: SMP0000438
